# spinal cord motor neuron cell fate specification

Organism: Bos taurus
Source: Gene Ontology annotations
Aspect: biological process
Evidence codes: IBA biological aspect of ancestor; IEA electronic annotation

The process in which a cell becomes capable of differentiating autonomously into a motor neuron in an environment that is neutral with respect to the developmental pathway.

Genes annotated directly (3):
- A0A3Q1M683: involved in, IBA
- MNX1 (motor neuron and pancreas homeobox 1): involved in, IEA; IBA
- LMO4 (LIM domain only 4): involved in, IBA

Identifier: GO:0021520
Parent terms: is a neuron fate specification; part of spinal cord motor neuron differentiation
